# craniofacial dysmorphism, skeletal anomalies, and impaired intellectual development syndrome 1

Organism: Caenorhabditis elegans
Source: Alliance of Genome Resources disease annotations
Evidence codes: IEA electronic annotation

A craniofacial dysmorphism, skeletal anomalies, and mental retardation syndrome that is characterized by cranial involvement with macrocrania at birth, brachycephaly, anomalies of middle fossa structures including hypoplasia of corpus callosum, enlargement of septum pellucidum, and dilated lateral ventricles, as well as cortical atrophy and hypodensity of the gray matter and that has material basis in homozygous mutation in the TMCO1 gene on chromosome 1q24.

Associated genes (1):
- F22B5.10 (Calcium load-activated calcium channel homolog): implicated via orthology, IEA based on TMCO1 (Hsa)

Identifier: DOID:0081124
Synonyms: CFSMR1; CRANIOFACIAL DYSMORPHISM, SKELETAL ANOMALIES, AND IMPAIRED INTELLECTUAL DEVELOPMENT 1
Parent terms: is a autosomal recessive disease; is a craniofacial dysmorphism, skeletal anomalies, and mental retardation syndrome
